Soft drusen
Homo sapiens, DisGeNET, all sources

UMLS: C1720452
Class: Disease or Syndrome

Score below 0.1, mostly text-mined (10):
CFH, AMD1, AMD1P2, APOA1, APOE, LUM, PLXNA2, VTN, KERA, ARMS2
